Organism: Caenorhabditis elegans
Source: Alliance of Genome Resources curated wild-type expression

Genes expressed here (34):
- ace-2 (Carboxylic ester hydrolase): (Nematoda Life Stage, in situ reporter) PMID:26705699
- acr-2 (Acetylcholine receptor subunit beta-type acr-2): (Nematoda Life Stage, in situ reporter) PMID:33378642
- acr-5 (Acetylcholine receptor subunit alpha-type acr-5): (Nematoda Life Stage, in situ reporter) PMID:33378642
- ceh-100 (Homeobox domain-containing protein): (L4 larva Ce, expression assay) PMID:32814896
- ceh-18 (Homeobox protein ceh-18;POU domain protein): (L4 larva Ce, in situ reporter) PMID:32814896
- ceh-20 (Homeobox protein ceh-20): (L4 larva Ce, expression assay) PMID:32814896
- ceh-21 (Homeobox protein ceh-21): (L4 larva Ce, in situ reporter) PMID:32814896
- ceh-30 (Homeobox protein ceh-30): (L4 larva Ce, in situ reporter) PMID:32814896
- ceh-38 (Homeobox protein ceh-38;One cut domain family member): (L4 larva Ce, in situ reporter) PMID:32814896
- ceh-39 (Homeobox protein ceh-39): (L4 larva Ce, in situ reporter) PMID:32814896
- ceh-41 (Homeobox domain-containing protein): (L4 larva Ce, in situ reporter) PMID:32814896
- ceh-44 (Homeobox protein cut-like ceh-44): (L4 larva Ce, expression assay) PMID:32814896
- ceh-48 (One cut domain family member): (L4 larva Ce, in situ reporter) PMID:32814896
- ceh-58 (Homeobox domain-containing protein): (L4 larva Ce, expression assay) PMID:32814896
- ceh-74 (Homeobox domain-containing protein): (L4 larva Ce, in situ reporter) PMID:32814896
- ceh-82 (Homeobox domain-containing protein): (L4 larva Ce, in situ reporter) PMID:32814896
- ceh-88 (Homeobox domain-containing protein): (L4 larva Ce, in situ reporter) PMID:32814896
- ceh-89 (Homeodomain-only protein): (L4 larva Ce, expression assay) PMID:32814896
- cfi-1 (AT-rich interactive domain-containing protein cfi-1): (Nematoda Life Stage, in situ reporter) PMID:28677525
- cho-1 (High-affinity choline transporter 1): (Nematoda Life Stage, in situ reporter) PMID:26705699
- dbl-1 (Protein dbl-1): (Nematoda Life Stage, in situ reporter) PMID:9847238
- efn-2 (Ephrin RBD domain-containing protein): (Nematoda Life Stage, in situ reporter) PMID:23979582
- exc-7 (RRM domain-containing protein): (newly molted young adult hermaphrodite Ce, expression assay) PMID:32550450
- flp-3 (TPLGTMRF-amide): (dauer larva Ce, in situ reporter) PMID:33378642
- lin-39 (Homeobox protein lin-39): (Nematoda Life Stage, in situ reporter) PMID:35226663; (L4 larva Ce, in situ reporter) PMID:32814896
- lin-41 (Protein lin-41): (Nematoda Life Stage, expression assay) PMID:35622497
- nsy-7 (Transcription factor nsy-7): (L4 larva Ce, in situ reporter) PMID:32814896
- unc-129 (BMP-like protein unc-129): (adult Ce, in situ reporter) PMID:28677525; (Nematoda Life Stage, in situ reporter) PMID:9685266; 1 more
- unc-17 (Vesicular acetylcholine transporter unc-17): (Nematoda Life Stage, in situ reporter) PMID:26705699
- unc-62 (Homeobox protein unc-62): (L4 larva Ce, in situ reporter) PMID:32814896
- unc-8 (Degenerin unc-8): (Nematoda Life Stage, in situ reporter) PMID:33378642
- vab-3 (Paired box protein 6 homolog): (L4 larva Ce, in situ reporter) PMID:32814896
- vab-7 (Homeobox protein vab-7): (Nematoda Life Stage, immunohistochemistry) PMID:11861469; (L4 larva Ce, expression assay) PMID:32814896
- zfh-2 (Zinc Finger and Homeobox;Zinc finger homeobox protein 4;Zinc finger protein): (L4 larva Ce, expression assay) PMID:32814896

Structure: DB2
Ventral cord motor neurons, innervate dorsal muscles
Identifier: WBbt:0004845
Parent terms: is a DB neuron; is a retrovesicular ganglion neuron
